congenital disorder of glycosylation Im
Homo sapiens, DISEASES (Jensen lab), knowledge channel; confidence from 1 to 5

A congenital disorder of glycosylation I that is characterized by muscular hypotonia and ichthyosis and has material basis in homozygous mutation in the DOLK gene, which encodes the enzyme responsible for the final step of the de novo biosynthesis of dolichol phosphate, on chromosome 9q34.

Identifier: DOID:0080565
Synonyms: CDG1m; CDG Im; CDGIm; congenital disorder of glycosylation 1m; Congenital Disorder of Glycosylation Type 1M; congenital disorder of glycosylation, type Im
Parent terms: is a congenital disorder of glycosylation type I; is a autosomal recessive disease

Genes annotated directly (1):
- DOLK (dolichol kinase): confidence 5, MedlinePlus
